Organism: Mus musculus
Source: Alliance of Genome Resources disease annotations
Evidence codes: IEA electronic annotation

Associated genes (1):
- Smarcb1 (SWI/SNF related BAF chromatin remodeling complex subunit B1): implicated via orthology, IEA based on SMARCB1 (Hsa)

Disease: rhabdoid tumor predisposition syndrome 1
A rhabdoid tumor predisposition syndrome that has material basis in heterozygous germline mutation in the SMARCB1 gene on chromosome 22q11.
Identifier: DOID:0070618
Synonyms: Brain Tumor, Posterior Fossa, of Infancy, Familial; RTPS1
Parent terms: is a rhabdoid tumor predisposition syndrome
